Organism: Xenopus tropicalis
Source: Gene Ontology annotations
Aspect: cellular component
Evidence codes: IBA biological aspect of ancestor; IEA electronic annotation

Genes annotated directly (4):
- pole2: part of, IEA; IBA
- pole3: part of, IBA
- pole: part of, IEA; IBA
- pole4: part of, IBA

GO term: epsilon DNA polymerase complex
A heterotetrameric DNA polymerase complex that catalyzes processive DNA synthesis in the absence of PCNA, but is further stimulated in the presence of PCNA. The complex contains a large catalytic subunit and three small subunits, and is best characterized in Saccharomyces, in which the subunits are named Pol2p, Dpb2p, Dpb3p, and Dpb4p. Some evidence suggests that DNA polymerase epsilon is the leading strand polymerase; it is also involved in nucleotide-excision repair and mismatch repair.
Identifier: GO:0008622
Synonyms: DNA polymerase epsilon complex
Parent terms: is a DNA polymerase complex; is a nuclear protein-containing complex; part of nuclear chromosome
